GO term: histone H3K9 deacetylase activity, NAD-dependent
Species: Dictyostelium discoideum
Database: Gene Ontology annotations
Description: Catalysis of the reaction: histone H3 N6-acetyl-L-lysine (position 9) + NAD+ + H2O = histone H3 L-lysine (position 9) + 2''-O-acetyl-ADP-D-ribose + nicotinamide. This reaction transfers an acetyl group attached to a lysine residue in H3K9 to NAD, producing nicotinamide.
Identifier: GO:0046969
Synonyms: NAD-dependent H3-K9 histone deacetylase activity; NAD-dependent histone deacetylase activity (H3-K9 specific); NAD-dependent histone H3K9 deacetylase activity
Parent terms: is a histone deacetylase activity, NAD-dependent; is a histone H3K deacetylase activity
Aspect: molecular function
Evidence codes: IBA biological aspect of ancestor

Genes annotated directly (1):
- sir2D (NAD(+)-dependent deacetylase, silent information regulator protein family protein): enables, IBA
